positive regulation of oxidative phosphorylation (GO:1903862)
Mus musculus, miEAA, GO Annotations indirect mature

microRNAs (6):
- mmu-let-7c-5p
- mmu-miR-122-5p
- mmu-miR-24-3p
- mmu-miR-449a-5p
- mmu-miR-451a
- mmu-miR-709
